# GOBP_NEGATIVE_REGULATION_OF_LIPID_LOCALIZATION

Organism: Mus musculus
Source: MSigDB 2026.2.Mm, GO biological process

negative regulation of lipid localization

Members (59):
Ppara, Apoc3, Nrg1, Egf, Mup2, Nfkbia, Akt2, Ptpn11, Mup5, Ces1e, Apoe, Fis1, Pcsk9, Lep, Kcnk9, Ptpn2, Itgav, Irs2, Mup4, Irak1, Apoa2, Trem2, Shh, Mup1, Cyp4f15,
Akt1, Agtr2, Mup3, Hrh2, Cry1, Abcg1, Apoc2, Itgb3, Nr1h2, Tspo, Apoc1, Adipoq, Srebf2, Mup11, Hbp1, Abca2, Atp5pf, Cry2, Fxn, Pla2g10, Nr1h3, Acsl4, Clstn3, Thbs1, Crp,
Igfbp3, Ces1a, Mapk3, Ces1f, Rpl36, Pparg, Ttc39b, Ces1g, Asxl1

Exact source: GO:1905953
